Compound: Tyr-D-Phe-Gly-D-Trp-Nle-Asp-Phe-NH2
Species: Homo sapiens
Database: Probes & Drugs

Targets (4):
- CCKBR (cholecystokinin B receptor): cellular pActivity 5.76
- OPRD1 (opioid receptor delta 1): biochemical pActivity 6.77; cellular pActivity 6.77
- OPRM1 (opioid receptor mu 1): biochemical pActivity 5.57; cellular pActivity 6.93
- CCKAR (cholecystokinin A receptor): cellular pActivity 5.7
